Organism: Xenopus laevis
Source: Gene Ontology annotations
Aspect: cellular component
Evidence codes: IEA electronic annotation; ISS sequence or structural similarity

Genes annotated directly (1):
- cdk5.L (cyclin-dependent kinase 5 L homeolog): located in, ISS

Genes annotated directly: located in, IEA (116):
nr1d1.L samd4a.S palmd.S gopc.L ephb1.L pcdh8.L alcam.S lrfn3.L myo1d.S lamp5.S samd4a.L mark1.L bace1.L dner.L palm.S cttn.L ephb3.L kcnd3.L bace1.S kcnb2.S dhx36.L neurl1.L pcdh8.2.L pcdh8.2.S mark3.L
mark4.L pcdh8.S alcam.L mark2.S asic1.S glrb.S n4bp3.L arhgap44.S gper1.L mpdz.L dner.S rgs8.S cacna1c.S sgce.S gper1.S casc3.S kcnk6.S kcnk6.L nsg1.S trim9.S gabra2.L lrp2.L cyp46a1.3.L ubxn2a.L palmd.L
syndig1.L htr2a.L kcnk7.L ngdn.L adcy8.S kcnb1.S lrfn3.S gabbr1.S gopc.S uri1.S oprm1.S asic1.L casc3.L n4bp3.S gphn.L uri1.L mark4.S cttn.S neurl1.S abitram.S oprm1.L dbn1.S amigo1.S syndig1.S clstn2.S
ephb1.S palm.L mark3.S farp1.S trim9.L gabbr1.L prkcg.S dbnl.S gphn.S calb2.L mark1.S grm5.S dbnl.L myo1d.L elovl5.L mapk8ip3.L cyp46a1.2.L nsg1.L dbn1.L LOC108705066 arhgap44.L samd4b.S kcnk1.S samd4b.L cyp46a1.L
hdac6.L elovl5.S pcdh8l.S ephb3.S dhx36.S elavl4.L gabra2.S ophn1.L glrb.L mark2.L kcnk1.L calb2.S htr2a.S adcy8.L prkcg.L lrit3.L

Genes annotated directly: located in, ISS; IEA (6):
- fmr1.S (fragile X messenger ribonucleoprotein 1 S homeolog)
- pi4k2a.L (phosphatidylinositol 4-kinase type 2 alpha L homeolog)
- fmr1.L (fragile X messenger ribonucleoprotein 1 L homeolog)
- azin2.S (antizyme inhibitor 2 S homeolog)
- ncdn.S (neurochondrin S homeolog)
- fgf13.L (fibroblast growth factor 13 L homeolog)

Further genes annotated to more specific terms (32):
- abhd17a.L (abhydrolase domain containing 17A L homeolog)
- abhd17a.S (abhydrolase domain containing 17A S homeolog)
- abhd17b.L (abhydrolase domain containing 17B L homeolog)
- abhd17b.S (abhydrolase domain containing 17B S homeolog)
- abhd17c.L (abhydrolase domain containing 17C L homeolog)
- abhd17c.S (abhydrolase domain containing 17C S homeolog)
- abr.L (ABR, RhoGEF and GTPase activating protein L homeolog)
- abr.S (ABR, RhoGEF and GTPase activating protein S homeolog)
- atp6ap2.L (ATPase, H+ transporting, lysosomal accessory protein 2 L homeolog)
- atp6ap2.S (ATPase, H+ transporting, lysosomal accessory protein 2 S homeolog)
- bcr.S (BCR, RhoGEF and GTPase activating proteinS homeolog)
- cttnbp2.L (cortactin binding protein 2 L homeolog)
- dagla.L (diacylglycerol lipase, alpha L homeolog)
- dagla.S (diacylglycerol lipase, alpha S homeolog)
- gpm6a.L (glycoprotein M6A L homeolog)
- gpm6a.S (glycoprotein M6A S homeolog)
- homer1.L (homer scaffold protein 1 L homeolog)
- homer1.S (homer scaffold protein 1 S homeolog)
- nos1.L (nitric oxide synthase 1 L homeolog)
- pdlim4.L (PDZ and LIM domain 4 L homeolog)
- pdlim4.S (PDZ and LIM domain 4 S homeolog)
- pten.L (phosphatase and tensin homolog L homeolog)
- pten.S (phosphatase and tensin homolog S homeolog)
- rph3a.S (rabphilin 3A S homeolog)
- shank2.S (SH3 and multiple ankyrin repeat domains 2 S homeolog)
- shank3.L (SH3 and multiple ankyrin repeat domains 3 L homeolog)
- shank3.S (SH3 and multiple ankyrin repeat domains 3 S homeolog)
- shisa9.L (shisa family member 9 L homeolog)
- shisa9.S (shisa family member 9 S homeolog)
- strn.S (striatin S homeolog)
- tenm2.L (teneurin transmembrane protein 2 L homeolog)
- trpv1.S (transient receptor potential cation channel, subfamily V, member 1 S homeolog)

GO term: dendrite
A neuron projection that has a short, tapering, morphology. Dendrites receive and integrate signals from other neurons or from sensory stimuli, and conduct nerve impulses towards the axon or the cell body. In most neurons, the impulse is conveyed from dendrites to axon via the cell body, but in some types of unipolar neuron, the impulse does not travel via the cell body.
Identifier: GO:0030425
Parent terms: is a neuron projection; part of dendritic tree
Child terms with annotated genes: dendrite membrane (9); dendritic spine (47); dendritic filopodium (2)
